Therapeutic Target Database, literature-reported target

Drugs by highest clinical status
Investigative: PMID16539403C15b (inhibitor)

Function: Stress-activated component of a protein kinase signal transduction cascade. Regulates the JNK and p38 pathways. Part of a signaling cascade that begins with the activation of the adrenergic receptor ADRA1B and leads to the activation of MAPK14. Pro-apoptotic. Role in regulation of S and G2 cell cycle checkpoint by direct phosphorylation of CHEK2. Involved in limb development.
EC number: EC 2.7.11.25
Synonyms: ZAK; Sterile alpha motif- and leucine zipper-containing kinase AZK; Mixed lineage kinase-related kinase; Mitogen-activated protein kinase kinase kinase MLT; Mitogen-activated protein kinase kinase kinase 20; MRK; MLTK; MLK-like mitogen-activated protein triple kinase; Leucine zipper- and sterile alpha motif-containing kinase; Human cervical cancer suppressor gene 4 protein; HCCS4; HCCS-4
Gene: MAP3K20
Target: MLK-related kinase (MLTK)
